Organism: Homo sapiens
Source: miEAA, NPInter precursor

microRNAs (4):
- hsa-mir-99a
- hsa-mir-107
- hsa-mir-6838
- hsa-mir-99b

microRNA set: PPP6R3
